Organism: Homo sapiens
Source: Enrichr library Rummagene transcription factors
Set type: gene sets mined from supplementary tables of open-access papers
Resource: https://rummagene.com/

Genes (78):
AARS1, ABCC8, ABCF1, ABHD14A, ABHD14B, ABTB2, ACOT4, ADA, ADCY9, ADD1, ADGRG6, ADRM1, AGR3, AIF1L, AK8, ALAD, ANLN, AR, ARHGAP35, ARL3, ART3, ASF1B, ASPM, ATG2B, AUNIP,
AURKA, AURKB, BBS1, BBS4, BEND3, BIRC5, BLM, BMAL2, BOP1, BTRC, BUB1, BUB1B, BYSL, CBX2, CCNA2, CCNB1, CCNE1, CCT5, CDC45, CDC7, CENPE, CENPF, CEP55, CHEK1, CPEB2,
CPLX1, CX3CR1, DNAJC16, DNMT3A, DSCC1, DYNC2H1, E2F1, EIF4B, EZH1, FANCD2, GABBR2, GAPDH, GINS1, GPC2, HSPD1, KCNJ11, KIF18A, KIF18B, KIF23, LAMB2, LMNB1, MCM2, NCAPD2, NDC80, ORC1,
RAN, RFC2, SYNCRIP

Gene list: PMC7576141-41598 2020 74792 MOESM8 ESM.xlsx-CBX2-Unnamed 5 CBX2
Study: PMC7576141
